Compound: 4-(2-Aminoethyl)benzenesulfonyl fluoride
Species: Homo sapiens
Database: DSigDB
Evidence: PubChem bioassay activity

Targets (2):
- CYP2D6 (cytochrome P450 family 2 subfamily D member 6 (gene/pseudogene)): Potency 39.8107 uM
- CYP1A2 (cytochrome P450 family 1 subfamily A member 2)
